Organism: Homo sapiens
Source: miEAA, miRWalk GO mature

microRNAs (21):
- hsa-let-7i
- hsa-let-7i-5p
- hsa-miR-1-3p
- hsa-miR-106b-5p
- hsa-miR-122-5p
- hsa-miR-125a-5p
- hsa-miR-125b-5p
- hsa-miR-146a-5p
- hsa-miR-16-5p
- hsa-miR-192-5p
- hsa-miR-197-3p
- hsa-miR-21-5p
- hsa-miR-214-3p
- hsa-miR-215-5p
- hsa-miR-24-3p
- hsa-miR-324-5p
- hsa-miR-331-3p
- hsa-miR-335-5p
- hsa-miR-373-3p
- hsa-miR-744-5p
- hsa-miR-9-5p

microRNA set: GO0032733 positive regulation of interleukin 10 production
